hsa-miR-125b-2-3p
Homo sapiens, DIANA-TarBase v9

Targets supported by HITS-CLIP (711):
AASDH, ABCA3, ABCC5, ABCE1, ABLIM3, ACSS2, ACTR10, ADAM10, ADCYAP1, ADD2, ADD3, ADGRF5, ADGRL4, AFDN, AFTPH, AGPAT3, AGTPBP1, AKAP13, AKAP9, AMD1, AMOT, ANK2, ANKH, ANKIB1, ANKRA2,
ANKRD12, ANKRD27, ANP32E, AP1G1, AP2B1, APC, APOLD1, APPBP2, APPL1, AR, ARF6, ARFIP1, ARHGAP21, ARHGAP5, ARK2N, ARMCX2, ARPP19, ARRDC3, ASH1L, ASXL2, ATM, ATP2B1, ATP6V1G2-DDX39B, ATP7A, ATXN1L,
B3GALNT2, BBX, BCAR3, BCL7B, BCORL1, BICD1, BICRA, BIRC6, BLTP2, BMI1, BMPER, BPNT2, BRD7, BRD8, BRI3BP, BRIP1, BRIX1, BSDC1, C11orf87, CACNB1, CADM2, CAMSAP2, CAMTA1, CANX, CAPNS1,
CAPRIN1, CASC3, CCDC50, CCDC88A, CCN2, CCND2, CCNF, CD47, CDC37L1, CDC42, CDK19, CDYL2, CEP192, CEP85, CEPT1, CERK, CFAP43, CHEK1, CINP, CKAP2, CLCC1, CLPX, CLSTN1, CLTC, CNDP1,
CNEP1R1, CNIH1, CNN3, CNOT11, CNOT6L, COASY, COMMD3-BMI1, COP1, COPS2, CPEB2, CPSF6, CREB1, CREM, CRKL, CRTAP, CRY1, CRYBG3, CSDE1, CSMD1, CSNK1G3, CSNK2A1, CSTB, CTNNA1, CTNND1, CYB5R4,
CYFIP2, DBN1, DCAF10, DCC, DCP1A, DCTN1, DCUN1D5, DDHD1, DDX28, DDX39B, DENND4A, DGCR2, DGKI, DHX29, DIDO1, DLC1, DLD, DMXL2, DNAJA1, DNAJC21, DNM1, DNMT3A, DOCK3, DPY19L4, DUOX2,
DUSP16, DUSP4, DUSP6, DYM, ECPAS, ECT2, EDIL3, EEFSEC, EFNA5, EFNB2, EGR1, EIF1B, EIF2AK4, EIF2S1, EIF2S2, EIF3A, EIF3H, EIF3K, EIF4A2, ELMO1, ENSG00000254553, ENSG00000256646, ENSG00000257921, ENSG00000258653, ENSG00000258864,
ENSG00000273167, ENSG00000273217, ENSG00000273398, ENSG00000282034, ENSG00000283782, ENSG00000284989, ENSG00000285901, ENSG00000288640, ENSG00000288894, ENSG00000289690, ENSG00000289694, ENSG00000289720, ENSG00000291314, EPM2AIP1, EPN2, ERBIN, ERCC8, ERICH3, ERLEC1, ETNK1, EXT1, EYA4, EZH1, F11R, FABP3,
FADS2, FAM135A, FAM177A1, FAT4, FBN2, FBXO30, FBXO33, FBXO42, FBXW11, FKBP9, FLNB, FLT1, FNIP2, FOSL2, FOXF1, FRAS1, FRMD5, FSBP, FTO, FZD3, G3BP1, GABRB3, GAD1, GAD2, GAK,
GALNT4, GALNT5, GCC2, GLG1, GLRX3, GLS, GLUL, GMCL1, GMDS, GMPPB, GNAQ, GOLPH3, GPM6B, GPR180, GRID1, GSK3B, GSPT1, GSTO2, GTF3C3, H3C3, HACD3, HAS2, HDAC4, HDDC2, HDLBP,
HEATR1, HECTD1, HECW1, HERC4, HIP1, HIPK3, HIVEP1, HLA-B, HLTF, HMCN1, HNRNPA2B1, HNRNPF, HPF1, HSD17B10, HSF2, HSPA4L, HUWE1, IBTK, IFRD1, IGF2R, IGSF3, IL1RAPL1, INO80D, IQGAP1, IREB2,
IRF4, ISCA1, ITCH, ITGAV, ITM2B, IVNS1ABP, JADE3, JAK1, JKAMP, JPH4, KAT6B, KCNN2, KDM3A, KDM4A, KDM5A, KDM5B, KGD4, KHDC4, KHNYN, KIDINS220, KIF21A, KITLG, KLF2, KLHL7, KMT2A,
KMT2D, KMT5B, LAMB1, LANCL1, LAPTM4B, LNPEP, LPGAT1, LRP1, LRP12, LRP1B, LRP6, LRRC49, LRRC8B, LRRTM3, LTA4H, LY75, LY75-CD302, MACF1, MADD, MAGI1, MAN2A1, MAOB, MAP10, MAP2, MAP3K5,
MAP7, MAPK1, MAPK6, MARCHF6, MARK1, MAST4, MAT2A, MATR3, MBD2, MCM4, MDH1, MDN1, MED13, MEF2A, MEPCE, MGA, MID1, MIGA1, MIS18BP1, MITF, MLLT10, MMADHC, MRE11, MRPS31, MRTFA,
MTA2, MTDH, MTM1, MTMR1, MTRR, MYCBP2, MYEF2, MYO10, MYO16, MYO1E, MZT1, NAA15, NAPB, NBEAL1, NCBP1, NCKAP1, NDRG3, NDUFS1, NEDD1, NELL1, NELL2, NFATC3, NFIA, NIPBL, NKX3-2,
NLK, NOTCH2, NPTN, NPTX1, NQO1, NR2C2, NRIP1, NRP1, NRXN1, NUFIP2, NUP107, NUP155, NUP210, NUP214, NUP98, OBSL1, OSBPL3, OSBPL6, PADI2, PAIP1, PAM, PAN3, PAPSS2, PASK, PATJ,
PAWR, PBX3, PCDH19, PCDH7, PCDHB2, PCDHGB7, PCGF6, PCM1, PCMTD1, PCNX4, PDAP1, PDCD6IP, PDIK1L, PDS5A, PEA15, PEG10, PEX5L, PGBD5, PGRMC2, PHAF1, PHF3, PHIP, PHLDA1, PHLDB2, PHLPP1,
PIK3CB, PIK3R3, PIP4K2C, PITPNB, PJA2, PKIA, PLCL1, PLXNA2, PNPLA4, POC1B-GALNT4, POLE3, PPA1, PPM1D, PPM1E, PPP4R3A, PPP4R4, PPP6C, PPP6R2, PRKCE, PRP4K, PRPF39, PRPS2, PRR3, PSMA2, PSMD6,
PSME4, PTBP2, PTGFRN, PTK7, PTPN14, PTPN3, PTPRD, PTPRK, PURA, QTMAN, RAB30, RAB3B, RAB3GAP1, RABGAP1, RACK1, RAD23B, RAD50, RAD54B, RAF1, RALGAPB, RAPGEF5, RAPGEF6, RASA2, RBBP5, RBM25,
RBM5, RBPJ, RESF1, REV1, REV3L, RFC2, RICTOR, RIDA, RIF1, RIOK3, RLIM, RNF128, RNF170, RNF19B, RNF220, RNF40, ROR1, RP2, RPN2, RPRD1A, RPS6KA6, RPS6KB1, RREB1, RSF1, RSPO2,
RSPRY1, RTN1, S100A1, SAP30BP, SBF2, SBNO1, SCAF4, SCAP, SCD, SEC31A, SEL1L, SEPTIN3, SERBP1, SESN3, SETBP1, SETD3, SETX, SF3B1, SF3B3, SGMS1, SH2B3, SH3D19, SH3RF1, SHTN1, SIK2,
SIRAL1, SIRT1, SKIC2, SKIL, SLAIN2, SLC17A6, SLC20A1, SLC35B4, SLC44A1, SLC4A10, SLC7A2, SLC7A3, SLC8A1, SLIT1, SLITRK1, SLITRK3, SLX4IP, SMARCAD1, SMIM13, SMPD1, SNX27, SNX4, SOCS4, SOCS5, SOS2,
SOSTDC1, SOWAHB, SOX9, SPATA13, SPATA2, SPIN1, SPOP, SPTLC2, SRCAP, SREK1, SRGAP1, SRP54, SRPK1, SSBP3, STAU1, STC2, STRBP, STRN4, STT3B, STX12, STX16, SUGP2, SYCN, SYNC, SYNE1,
SYT17, TAB3, TACC2, TAFA2, TANC1, TAPT1, TASOR, TATDN3, TBC1D10B, TBCK, TCEAL8, TCEAL9, TCF12, TECPR2, TENM3, TET3, TEX10, TEX101, TFB2M, TFPI, TGFBR1, THRA, THSD4, TICAM2, TJP1,
TLN2, TM9SF3, TMED7-TICAM2, TMEM196, TMEM47, TMEM63B, TMEM64, TMLHE, TMPO, TMX1, TMX2-CTNND1, TNKS2, TNPO1, TNPO2, TOMM70, TOP3A, TOX4, TP53BP1, TPP2, TPR, TRAM1L1, TRANK1, TRAPPC11, TRAPPC2, TRIM71,
TRIP12, TRMT13, TRRAP, TSFM, TSNAX, TSNAX-DISC1, TSPAN14, TSPYL4, TTC3, TTN, TUBA1B, TUT4, TUT7, TYRO3, UBE2E1, UBE2W, UBN2, UBR1, UBR3, UBR4, UBXN4, UCHL1, UFL1, UGDH, UGP2,
UHRF1, ULK2, UNC5D, UNC79, USP33, USP34, USP6NL, UTP25, VASH2, VEZF1, VKORC1L1, VLDLR, VPS13A, VPS13D, VPS35, VPS39, VPS41, VWA8, WASF2, WASHC5, WASL, WBP11, WDR17, WDR19, WDR20,
WDR3, WDR47, WDR55, WDTC1, XIAP, XYLT2, YES1, YIPF4, YTHDC2, ZBTB2, ZBTB44, ZBTB7A, ZBTB8A, ZC2HC1A, ZC3H12C, ZC3H18, ZC3H7A, ZDBF2, ZDHHC23, ZDHHC4, ZEB2, ZFHX4, ZFTA, ZHX3, ZNF292,
ZNF384, ZNF407, ZNF410, ZNF451, ZNF638, ZNF652, ZNF654, ZNF770, ZRANB1, ZRANB2, ZZZ3

Targets supported by HITS-CLIP, PAR-CLIP (56):
- ABCD2 (ATP binding cassette subfamily D member 2)
- ALCAM (activated leukocyte cell adhesion molecule)
- ATP1A1 (ATPase Na+/K+ transporting subunit alpha 1)
- ATP2A2 (ATPase sarcoplasmic/endoplasmic reticulum Ca2+ transporting 2)
- BIRC2 (baculoviral IAP repeat containing 2)
- BTG2 (BTG anti-proliferation factor 2)
- BUB3 (BUB3 mitotic checkpoint protein)
- CAND1 (cullin associated and neddylation dissociated 1)
- CCNI (cyclin I)
- CEP350 (centrosomal protein 350)
- CSE1L (chromosome segregation 1 like)
- DAZAP1 (DAZ associated protein 1)
- DDX17 (DEAD-box helicase 17)
- DDX47 (DEAD-box helicase 47)
- EIF4G2 (eukaryotic translation initiation factor 4 gamma 2)
- ESYT1 (extended synaptotagmin 1)
- FBXW2 (F-box and WD repeat domain containing 2)
- GMFB (glia maturation factor beta)
- GNB1 (G protein subunit beta 1)
- HMGA2 (high mobility group AT-hook 2)
- HNRNPH2 (heterogeneous nuclear ribonucleoprotein H2)
- HSPA8 (heat shock protein family A (Hsp70) member 8)
- KAT6A (lysine acetyltransferase 6A)
- LMTK2 (lemur tail kinase 2)
- MAZ (MYC associated zinc finger protein)
- MED13L (mediator complex subunit 13L)
- NARS1 (asparaginyl-tRNA synthetase 1)
- NSD1 (nuclear receptor binding SET domain protein 1)
- PAIP2 (poly(A) binding protein interacting protein 2)
- POLR2B (RNA polymerase II subunit B)
- POLR2L (RNA polymerase II, I and III subunit L)
- PPP1CB (protein phosphatase 1 catalytic subunit beta)
- PPP1CC (protein phosphatase 1 catalytic subunit gamma)
- PPP2CA (protein phosphatase 2 catalytic subunit alpha)
- PROK2 (prokineticin 2)
- PRPF8 (pre-mRNA processing factor 8)
- PTBP1 (polypyrimidine tract binding protein 1)
- RBM27 (RNA binding motif protein 27)
- RCHY1 (ring finger and CHY zinc finger domain containing 1)
- REPS1 (RALBP1 associated Eps domain containing 1)
- RMND5A (required for meiotic nuclear division 5 homolog A)
- SEC24B (SEC24 homolog B, COPII component)
- SETD5 (SET domain containing 5)
- SLC25A25 (solute carrier family 25 member 25)
- SMAD2 (SMAD family member 2)
- ST7 (suppression of tumorigenicity 7)
- STEAP4 (STEAP4 metalloreductase)
- TAOK1 (TAO kinase 1)
- TEAD1 (TEA domain transcription factor 1)
- TMEM248 (transmembrane protein 248)
- TMEM267 (transmembrane protein 267)
- UGCG (UDP-glucose ceramide glucosyltransferase)
- WAPL (WAPL cohesin release factor)
- WEE1 (WEE1 G2 checkpoint kinase)
- WSB1 (WD repeat and SOCS box containing 1)
- ZNF644 (zinc finger protein 644)

Targets supported by PAR-CLIP (215):
LRP10, FSTL1, ZNF134, UBE2G1, WAC, ARFGEF2, HSP90AB1, ATG5, B4GALT1, MED22, SETD4, DENND4B, HMGN5, IP6K2, EIF4EBP1, PCBP1, STAT6, AHDC1, DUSP5, AGO2, SMG1, HNRNPA1, NINJ1, MTHFD1L, CTPS1,
XRCC5, HSPA9, MED20, PKM, ZNF609, CHAMP1, CCNT2, FOSL1, UGT8, CLEC2D, FURIN, FCHSD2, LCOR, ARID4A, ASPH, GOLGA4, MLLT3, MOK, RNF217, EMC4, USP10, SENP3, RPL18, IL1B, SCAF8,
NHP2, MSN, ZC3H7B, DHCR24, PPP2R1A, RPS3, SRSF9, ATP6V1C1, XPO5, TATDN2, ATP6V1E1, IL4R, MICAL2, DRG1, SZRD1, KCTD20, IFNAR1, RPL23, YTHDF1, SMC1A, CSTF2T, STYX, RDH10, TCP1, NDUFAF6,
ZNF587B, HELB, KDM2A, DYNC1LI2, MKNK2, DDX24, PAF1, SRPK2, TXLNG, MLXIP, FAM53C, KDM3B, RFX7, IMPDH2, MLLT1, BRD4, TNRC6C, UNG, KLHL11, UBE2V2, CREBRF, HMGXB4, KCTD3, SMPDL3A, H4C5,
MKRN3, XPO1, LY6E, S1PR1, WDR82, HPRT1, MEF2D, METTL26, EAF1, TXLNA, ELAVL1, HSPD1, PTK2B, HIPK2, ETFA, RNF111, RTCB, ZNF740, NOSIP, CYB561D2, SRSF1, AKIRIN2, SMOX, LRRC8C, MYH9,
FBXL16, PSMD2, WDR1, SLC20A2, LOC128125822, ATIC, SON, ANXA5, TUBA1C, MTMR9, PFAS, TRAM1, COL1A2, TSLIG3A, TGM2, EEF1AKMT2, MRNIP, CBX3, SLC37A4, KPNA4, HNRNPK, QKI, RBM14, UBE3B, PI4KB,
ARPC4, JAG1, TNRC6A, SCP2, UBA1, TATDN1, SYT14, ABHD2, WDR75, EXOSC3, GTF3A, DOCK6, BBC3, FN1, PLEKHF2, PSAP, TM2D1, HPS4, MLEC, DICER1, MPZL1, TAF4, CIZ1, PTMA, EHBP1L1,
PXDN, GAA, CEBPZ, TXNRD1, CAMK2D, MDM2, PLOD3, ENO1, TM9SF4, LSM1, TRAK2, MYC, MCFD2, AHCYL2, AUP1, BRPF3, SLC49A4, HSP90AA1, RYBP, CELF1, KLHL21, SLC39A1, LAMA5, ZFYVE21, ELOA,
NUP205, ZMAT3, COPS7B, SLC16A1, REST, CCDC82, MAD2L1BP, WIPF1, SLC38A2, RTTN, RACGAP1, THBS1, GLI3, SMARCC1, DYNC1H1

Targets supported by qCLASH (1):
WDR6
